# Short pentraxins

Organism: Homo sapiens
Source: HGNC gene groups

References: PMID:20357257.

Members (3):
- APCS (amyloid P component, serum)
- CRP (C-reactive protein)
- MPTX1 (mucosal pentraxin 1 (pseudogene))

Identifier: HGNC group 1143
Parent terms: subgroup of Pentraxins (PTX)
